microRNA set: Mup-ps17
Species: Mus musculus
Database: miEAA, NPInter mature

microRNAs (8):
mmu-miR-5129-3p, mmu-miR-186-5p, mmu-miR-452-3p, mmu-miR-7002-3p, mmu-miR-489-3p, mmu-miR-218-5p, mmu-miR-425-5p, mmu-miR-136-5p
